Organism: Danio rerio
Source: Gene Ontology annotations
Aspect: biological process
Evidence codes: IMP mutant phenotype

Genes annotated directly (2):
- med12 (mediator complex subunit 12): acts upstream of or within, IMP PMID:21901140
- spi1a (Spi-1 proto-oncogene a): acts upstream of or within, IMP PMID:19131555

Further genes annotated to more specific terms (16):
asxl1 tmem64 irf2bp2b tmem178a cebp1 gpr137ba spi1b ptpn6 nelfa qkia qki2 fbxw7 cdk9 runx1 bcl6aa myb

GO term: regulation of myeloid leukocyte differentiation
Any process that modulates the frequency, rate, or extent of myeloid leukocyte differentiation.
Identifier: GO:0002761
Parent terms: is a regulation of myeloid cell differentiation; is a regulation of leukocyte differentiation
Regulates: regulates myeloid leukocyte differentiation
Child terms with annotated genes: negative regulation of myeloid leukocyte differentiation (7); positive regulation of myeloid leukocyte differentiation (2); regulation of granulocyte differentiation (8); regulation of macrophage differentiation (5); regulation of osteoclast differentiation (4)
